Rab-protein geranylgeranyltransferase complex
Arabidopsis thaliana, Gene Ontology annotations

An protein-containing complex which catalyzes of the transfer of a geranyl-geranyl group from geranylgeranyl pyrophosphate to a Rab protein. In mammals it is composed of an alpha and a beta subunit, and associates with an accessory protein Rep (Rab escort protein).

Identifier: GO:0005968
Synonyms: GGTase-II complex; Rab geranylgeranyltransferase complex; RabGGTase complex
Parent terms: is a transferase complex; part of cytoplasm
Aspect: cellular component
Evidence codes: IBA biological aspect of ancestor; IDA direct assay; IEA electronic annotation

Genes annotated directly (5):
- RGTA1 (RAB geranylgeranyl transferase alpha subunit 1): part of, IDA PMID:26589801; IBA
- RGTB1 (RAB geranylgeranyl transferase beta subunit 1): part of, IDA PMID:26589801; IBA; IEA
- RGTB2 (RAB geranylgeranyl transferase beta subunit 2): part of, IDA PMID:26589801; IBA; IEA
- REP (Rab escort protein): part of, IDA PMID:26589801; IEA; IBA
- RGTA2 (RAB geranylgeranyl transferase alpha subunit 2): part of, IBA
